Organism: Homo sapiens
Source: miEAA, miRWalk GO mature

microRNAs (45):
hsa-let-7b-5p, hsa-let-7c-5p, hsa-let-7e-5p, hsa-miR-100-5p, hsa-miR-101-3p, hsa-miR-103a-3p, hsa-miR-107, hsa-miR-10a-5p, hsa-miR-124-3p, hsa-miR-128-3p, hsa-miR-1301-3p, hsa-miR-130b-3p, hsa-miR-142-3p, hsa-miR-148b-3p, hsa-miR-151a-5p, hsa-miR-15a-5p, hsa-miR-16-5p, hsa-miR-17-5p, hsa-miR-183-5p, hsa-miR-186-5p, hsa-miR-18a-3p, hsa-miR-192-5p, hsa-miR-193b-3p, hsa-miR-197-3p, hsa-miR-21-5p,
hsa-miR-215-5p, hsa-miR-223-3p, hsa-miR-25-3p, hsa-miR-27a-3p, hsa-miR-27b-3p, hsa-miR-320a-3p, hsa-miR-324-3p, hsa-miR-331-3p, hsa-miR-340-5p, hsa-miR-34a-5p, hsa-miR-423-5p, hsa-miR-424-5p, hsa-miR-450a-5p, hsa-miR-503-5p, hsa-miR-590-3p, hsa-miR-615-3p, hsa-miR-92a-3p, hsa-miR-92b-3p, hsa-miR-93-5p, hsa-miR-98-5p

microRNA set: GO0019005 scf ubiquitin ligase complex
